Organism: Canis lupus familiaris
Source: Gene Ontology annotations
Aspect: biological process
Evidence codes: IEA electronic annotation; ISS sequence or structural similarity

Genes annotated directly (1):
- KCNA2 (potassium voltage-gated channel subfamily A member 2): involved in, ISS

Genes annotated directly: involved in, IEA (4):
- DRD2
- DRD3
- DRD4
- SNCA (synuclein alpha)

Further genes annotated to more specific terms (1):
SYT11

GO term: regulation of dopamine secretion
Any process that modulates the frequency, rate or extent of the regulated release of dopamine.
Identifier: GO:0014059
Parent terms: is a regulation of catecholamine secretion
Regulates: regulates dopamine secretion
Child terms with annotated genes: negative regulation of dopamine secretion (1)
